MP_DECREASED_ALVEOLAR_LAMELLAR_BODY_NUMBER
Mus musculus, MSigDB 2026.2.Mm, Mammalian Phenotype Ontology

reduced number of the specialized secretory organelles found in the cytoplasm of type II pneumocytes and involved in the synthesis, secretion, and reutilization of pulmonary surfactant

Exact source: MP:0010890

Members (11):
- Ndst1 (N-deacetylase/N-sulfotransferase (heparan glucosaminyl) 1)
- Egfr (epidermal growth factor receptor)
- Mcrip1 (MAPK regulated corepressor interacting protein 1)
- Hsd11b1 (hydroxysteroid 11-beta dehydrogenase 1)
- Atp23 (ATP23 metallopeptidase and ATP synthase assembly factor homolog)
- Abca3 (ATP-binding cassette, sub-family A member 3)
- Fstl1 (follistatin-like 1)
- Pthlh (parathyroid hormone-like peptide)
- Rcn3 (reticulocalbin 3, EF-hand calcium binding domain)
- Tmem38b (transmembrane protein 38B)
- Lhx4 (LIM homeobox protein 4)
